GO term: pore-forming activity
Species: Gallus gallus
Database: Gene Ontology annotations
Description: An activity in which a protein is inserted into the membrane of another cell where it forms transmembrane pores. Pores disrupts the integrity of the cell membrane, resulting in deregulated ion homeostasis, cellular dysfunction, and can result in cell death.
Identifier: GO:0140911
Synonyms: pore forming activity
Parent terms: is a molecular_function
Aspect: molecular function
Evidence codes: IEA electronic annotation

Genes annotated directly (2):
- PRF1 (perforin 1): enables, IEA
- MMD (monocyte to macrophage differentiation associated): enables, IEA
